Organism: Homo sapiens
Source: Harmonizome dataset GeneSigDB Published Gene Signatures
Set type: PubMedID
Association: gene-PubMedID associations by PubMedID of publication reporting gene signature
Measurement: association by data aggregation

Genes (157):
GNL3, PCDH10, DOCK11, RGS2, NRXN3, PCDH1, CCNJL, ITGAM, GP1BB, SELL, CDH8, CD2, MYH9, SETDB1, SLIT2, DHCR7, DOCK2, TRPT1, ADCYAP1, PCDH17, NCAM2, SMARCA5, PPP3CA, CDC37L1, ASPM,
PCDH12, FRK, CDK5RAP1, PLCB1, BTLA, PCDH20, KIF18A, CUL4B, PKHD1, BCL11A, STAG1, CX3CL1, ARVCF, PCDH9, NECTIN3, ARMC8, WWOX, CCND1, BRWD1, CDH11, ITGB8, PCDHB9, RADIL, SYCP1, PCDHGA11,
CD28, CLASP2, RPS21, SSPN, CD200R1L, ITGA4, CTHRC1, CD22, DOCK10, PCDH7, RBM26, SEPTIN8, CCND2, VWA5A, CCNT2, NLGN1, CDH16, KIF16B, PKP2, PAK3, TEK, CTCF, PDS5B, CDH5, IHH,
CDK19, CCNG2, ADGRE5, CDC7, SEPTIN4, PSPC1, NRCAM, SMARCA2, ITGB6, SIPA1, CDK6, PCDHB17P, LGALS1, NELL1, CDC42EP2, BAZ1B, FANCF, RBBP8, RGMB, ADAM23, PTPRU, RAD9A, EHD2, THBS1, PSTPIP1,
CDC25B, PURA, SYCP2, FAT4, IFNAR2, ITGA1, PCDH18, YES1, CDH10, LSAMP, DOCK7, FTH1, SEPTIN3, CDON, EDIL3, ITGA3, CKS1B, RPS12, CADM2, RBM27, TNFRSF13C, NRP2, CNTNAP2, DUSP1, SIK1,
TERF1, AMIGO2, RND3, CDH2, CDH7, OPCML, RPS27, SPN, CTNNA1, APC, ADM, VCL, SMARCAD1, TNFRSF13B, PTPRC, DIXDC1, PCDH15, BCL11B, BUB1, ITGA8, AURKC, PSMG2, THBS3, ZMYND8, MKI67,
TP53BP2, NEGR1, MTCP1, VCAM1, CCNH, SPAM1, NPRL2

Gene set: 19286929-SuppTable2a
Study: PMID:19286929
Link: http://genesigdb.org/genesigdb/signaturedetail.jsp?signatureId=19286929-SuppTable2a
